Organism: Macaca mulatta
Source: Gene Ontology annotations
Aspect: biological process
Evidence codes: IEA electronic annotation

Genes annotated directly: involved in, IEA (8):
- CDC6 (cell division cycle 6)
- NCAPG (non-SMC condensin I complex subunit G)
- NCAPG2 (non-SMC condensin II complex subunit G2)
- NUMA1 (nuclear mitotic apparatus protein 1)
- RAD18 (RAD18 E3 ubiquitin protein ligase)
- SMC2 (structural maintenance of chromosomes 2)
- SMC4 (structural maintenance of chromosomes 4)
- SMC6 (structural maintenance of chromosomes 6)

Further genes annotated to more specific terms (13):
AURKB, BECN1, CCNB1, CDK1, HNRNPU, KAT2B, KAT5, MAD2L1BP, PRAP1, RCC2, SIRT2, SKA1, SKA3

GO term: positive regulation of chromosome segregation
Any process that activates or increases the frequency, rate or extent of chromosome segregation, the process in which genetic material, in the form of chromosomes, is organized and then physically separated and apportioned to two or more sets.
Identifier: GO:0051984
Synonyms: up regulation of chromosome segregation; up-regulation of chromosome segregation; upregulation of chromosome segregation
Parent terms: is a regulation of chromosome segregation; is a positive regulation of cell cycle process
Regulates: positively regulates chromosome segregation
Child terms with annotated genes: positive regulation of attachment of spindle microtubules to kinetochore (8); positive regulation of mitotic sister chromatid segregation (8)
